Organism: Homo sapiens
Source: CellMarker 2.0
Tissue: Bone marrow
Condition: Multiple myeloma

Marker genes (1):
- PTPRC (protein tyrosine phosphatase receptor type C): reported as CD45; experiment (PMID 33649772)

Cell type: B cell, Bone marrow, Multiple myeloma
Cell Ontology: CL:0000236
Papers: Venetoclax sensitivity in multiple myeloma is associated with B-cell gene expression. Blood 2021 (PMID 33649772)
